PERIPHERAL BLOOD
Homo sapiens, Enrichr library ARCHS4 Tissues

Set type: genes most highly and specifically expressed in a cell line or tissue across uniformly processed public RNA-seq samples
Resource: http://amp.pharm.mssm.edu/archs4

Genes (2316):
HLA-B, HCST, LYST, DNAI2, LRP5L, OR10V2P, GMEB2, ZNF831, UGT2B28, CIMAP1A, HLA-E, TRPV5, NPL, PDCD1, CLEC17A, TRAV29DV5, RNF169, CYSLTR2, TRAJ9, IGLV1-40, SH2B2, EDAR, PDLIM1P4, TRAF1, IRF8,
CICP6, STAT4, MTND6P5, NLRX1, PIK3CG, AMDHD2, ZNF683, IGHJ3P, CR2, CA4, TRBJ2-6, TTC7A, PTGER4, OR2B11, DDX60L, ANKRD55, HKDC1, RAD23BP3, PRDX3P1, IRF7, IGHV3-73, ZNF890P, DPRXP2, SLC22A1, EID3,
CDA, ADGRE5, CD52, GNRH1, DDX11L1, TRAT1, JCHAIN, ZNF710, TREML5P, TSC22D4, IRF5, TRBJ2-2, MCEMP1, DEFA1, MS4A6A, NKG7, TET3, OGFRL1, GPR183, TMEM140, IGLV4-3, GCSAM, S100A5, DCANP1, LCK,
BATF, IRAK3, CSK, HAUS1P1, IGLV2-23, PTGER2, TRAJ12, FAM91A3P, PTGES3P1, BTN1A1, RRM2P3, JADE2, OXER1, POU2F2, ABI3, TRAJ24, CARD9, LTK, ASPRV1, IZUMO4, IGHV3-23, TRGC1, PIK3R6, H2AC18, FCER2,
NACC2, TRBV5-4, DGKK, TRAJ11, IGLV5-52, IL5RA, IPCEF1, IGLV3-1, MCF2, TNF, TMED7-TICAM2, IGHV1-24, TRIM40, PF4, TTC24, RARA, LRRK2, GHRL, SLA, CXCR2P1, KIF21B, DUXAP1, TRAV35, RHOXF1P1, ZAP70,
CLDN9, CD93, TRAV12-3, TRAV26-1, CLDND2, PTGS1, IL18RAP, SAMD9, TSEN15P2, CCR6, GK, HNRNPA1P49, PLPPR2, TTC13, SIGLEC5, GPBAR1, CYP2D7, CTRL, CLEC4F, TSKS, TRAV1-2, IGHV4-4, TTYH2, IGKV1-17, ARRB2,
CDRT15, ANTXRL, B3GNT8, IL9RP3, OCM, ADAP2, PANX2, CD200R1, KRT8P12, MSTO2P, TMX2P1, DOCK2, DHRS9, SPDYE6, CLC, TPT1P10, OR10AA1P, TSPAN16, HSPA6, PLEKHO2, CERS3, FAM177B, FCRLB, ITIH4, PLIN4,
CDKN2D, SNAI3, SLFN14, NAT1, IFI30, ZNF524, ATP8A2P2, LOXHD1, MTMR11, PATL2, CLEC4A, SIGLEC7, SIGLEC9, DPEP2, SIGLEC14, CISH, VASP, TYROBP, IGLV3-19, FPR3, CSTA, HBA2, TRBV6-1, GALNT3, ROPN1L,
ZFYVE28, TGFBR2, LY86, MYD88, MTND5P14, TNFAIP6, LARP1P1, IGHV4-59, RNASE3, IL2RG, P2RY8, NEURL4, GCA, MAP2K4P1, GCNT1P3, GOLGA8Q, CEP295NL, KDM7A, EHBP1L1, SPATA32, CD79B, OTOF, TXK, TRBV5-6, HCG27,
IGHJ2, TBC1D29P, LRRC46, GCH1, EBAG9P1, TATDN2P2, XBP1P1, SLAMF7, CD4, TRBV7-9, IGHV1OR16-1, DDX11L9, ARG1, LITAF, SLC49A3, KRT8P33, CRISP3, TRBV20-1, GLYCTK, SMIM35, RPL34P17, NPIPB9, TRAJ53, PYHIN1, ARHGAP30,
AGGF1P2, FDPSP7, TRBV1, GP5, GAPT, KIR3DS1, SIRPB1, USF1P1, MXD3, ZCCHC2, HTR6, TRAJ42, BCL2, ADGRE4P, SUSD3, TRAJ26, GPR18, RELL1, IGKV3OR2-268, CLEC12B, TRAJ13, OR52B4, MS4A6E, CSF1R, ARL13A,
OR52K1, IGHV3-74, TMEM229B, CETP, GAB2, GBP1, CAMP, TRGV2, ZNF572, CHIT1, CLECL1, TRBV6-6, SSH3, MYL4, CCR3, PKHD1L1, IGLV8-61, IGHA2, GIMAP7, TBC1D2, MTCO3P5, HELZ2, S1PR4, METTL21AP1, TRAV14DV4,
TSPEAR, MSX2P1, MTATP6P11, LINGO3, MTCO3P29, MBOAT1, CLEC10A, CD28, PRADC1P1, IFIT1B, RBPMSLP, DUSP22, KLF1, GLI4, C3AR1, LIN7A, STK10, GTSF1L, BEND3P3, HLA-W, MTND5P25, RGL4, ORM1, BANK1, MS4A14,
TRAV19, PLCL2, CXCR6, GPR15, MTND3P10, P2RY14, KRT17P8, FCRL3, GCSHP4, MAP3K5, CLEC1B, IGLV2-18, SNRPEP9, IGLV1-51, CAPN14, MTND4P23, SLC9A9, F13A1, IGHJ5, ARHGDIB, IFNA20P, TRBV9, S100A12, PRSS30P, RNASET2,
CEACAM21, DENND3, TRAJ48, ALOX12B, NDUFB4P6, RAC2, MTCO3P23, TRIM51, UNC13D, BTK, TRAV41, IGLV6-57, STARD5, OLFM5P, BATF2, ZC3H12A, SH2D1B, ANTXRLP1, CD22, MPZL3, PHB1P6, ANKRD22, IGHG1, CLEC12A, NFKBIE,
CD36, IGKV2-26, CLIC3, TRAJ37, IFIT3, GIMAP8, SNX18, RAPGEF1, GPR68, IGLV4-60, DOC2GP, ADCY10P1, LTF, FAM78A, PP2D1, PRSS36, MNDA, RTP4, CD244, XKR8, ZCWPW1, FCRL1, FCGR2B, PPP4R1L, GZMK,
ADGRE2, CSF2RBP1, LRFN1, TMEM164, BMAL1, GASK1B, OR2R1P, MTCO1P11, VDAC2P2, CENPUP2, GRAP2, NFATC2, CCL4, AIG1P1, PRKCQ, CCDC17, SIPA1, GPR27, KRT8P26, ZNF815P, SIRPG, SEPTIN14P19, TRGV8, ZXDA, PTGDR2,
SRXN1, KCNK7, PGBD4P1, XKRX, IFI44, RNPEPL1, CEBPA, IGHV4-31, IMPDH1, TSPAN32, TRAJ34, HAL, TRAV38-1, RBMS1P1, IGHV3-64, IL11RA, TLR1, TRAJ4, HLA-C, TPRKBP2, THEMIS, CYTH4, APOL3, PLB1, TIFAB,
SLC25A47P1, TRAV12-1, RASAL3, EOMES, HBD, IGKV3-11, CICP16, ADAMTS7P1, GPRC5D, TP53TG5, TRAJ35, TRAV40, FBXL13, TRBV7-8, NFATC1, TAS1R3, IDO1, PIK3CD, YES1P1, TRBV7-4, TRBV12-4, IGKV1D-8, LOC102723475, RELL2, SLC10A1,
IGHV4-39, RAB37, ANXA9, PRR5L, PHB1P9, PTGDR, ICOS, OTULINL, HSPE1P28, FBXO41, COL9A2, IKBKGP1, C1DP5, IGLV4-69, BNIP3P24, TRBV13, LTB, TRBV19, ZMYND15, DSC1, ACSL5, OR2B6, SIRPB2, CCRL2, TRAF3IP3,
LSP1, AP5B1, PFKFB4, PLGLB2, PTCRA, LILRA6, VSIG8, TRAV18, HBM, TFEB, APOBEC3H, IL7R, TKTL1, PRSS33, LILRB3, P2RY13, TNFSF13, OR7E100P, HBG2, KIFC2, SLC22A15, XKR3, UCP3, PTAFR, GIMAP4,
NLRP12, PRKXP1, CHST7, MTND5P28, OR52W1, CD46P1, CNTF, PPP1R26P1, ORM2, GLT1D1, PADI6, GRAP, ABCA7, PLEKHA3P1, CCNG1P1, ZBTB22, SSXP10, BCL9L, CEACAMP3, LRRC18, NOD2, IGHD, IGLV5-45, KRT18P57, FPR1,
LSMEM1, TMEM86B, ZBTB49, TRAJ10, IFNL3P1, SPI1, CAP2P1, TRIM62, IGHV1-69, ZNF792, TDRD7, TRAJ38, CACNA2D4, HDC, BNIP3P11, PABPC1P7, DUX4L37, MARCO, CNGA4, NLRC4, FOLR3, SYCP2, AKR1D1P1, ARHGAP27, DUX4L50,
NCR3, IGLV9-49, GYPB, ARAP3, ALG1L13P, MTND5P5, CPA5, ARHGAP4, CSF2RB, OR7E140P, LILRP1, XK, RAB39B, RILP, ASH2LP1, IGKV2-30, CD300LF, CD27, IGHG3, PLEKHF2, MS4A4A, TRGJP, ELF4, BIVM-ERCC5, IGHV3-49,
MAP3K1, LGALS12, CIMAP2, C5AR1, AQP7, CCDC183, WARS1P1, ARHGAP45, SNRPGP4, HNRNPCP1, TREML4, CHAD, TRBV3-1, IL27, SLC15A3, IGKV2-29, OR52M2P, INPP5D, CICP3, IGHV4-55, IGHV3-66, TRDJ2, NOD1, SNX10, TRBV12-5,
KIR2DP1, NTNG2, LGR6, TAS2R3, TMEM252, CLEC5A, RBBP4P2, RPL23AP92, APOBR, GBP5, HERC5, IL18R1, SIRPB3P, OAS1, EMB, ZNF137P, RLN3, IGHJ4, KRT18P8, ZNF767P, TGM3, NUTM2A, ATP6V1G1P6, DOCK11, CD302,
IGHV1-46, ADAMTSL4, TIGIT, MTATP6P26, ADGRG3, CD8B, CLEC18C, TRGV1, S100A8, TSSK6, TRIM51BP, ALOX5, TICAM2, CPT1B, CASS4, CEACAM3, TRAV21, TSNAX-DISC1, HLX, SLC6A6, GSAP, WDR88, ZNF860, SH3GL1P1, LMNTD2,
ADCY7, VN1R83P, HNRNPH1P1, IGLV3-25, DENND2D, OR52N4, TSPAN33, LCN8, TMOD4, TBX21, PPP1R9B, NIFKP6, OSCAR, RPS3P2, YPEL3, SIGLEC20P, RPS29P12, MTND5P24, THEM5, AGO4, CROCC2, TMEM14EP, IGLV3-16, IL17RA, TRBV2,
ABTB1, EVI2A, CREB5, FBXO39, LARGE2, NUTM2D, FCGR1A, TRAJ16, TRAJ44, EMBP1, LILRB1, NOTCH1, TNNT3, RWDD4P1, RHOXF1P2, CD300A, RAP1GAP2, TRDJ3, OSBPL7, TMEM88, TENM1, TRAJ8, PAIP1P1, CKLF-CMTM1, ADORA2A,
R3HDM4, ARAP1, LPXN, OR56B4, LRRC8C, WDFY4, KLRC4-KLRK1, TRAV6, IGLV3-21, RAB44, RPL12P47, MAP3K7CL, IQSEC1, DFFBP1, SH2D2A, RNF19B, RPL4P6, IGKV2-28, DOK3, IGLL5, IGKV2D-28, ZSWIM3, P2RY2, BNIP3P41, NUAK2,
SMG1P6, SCGB1C1, RPL7AP10, TRMO, TREM1, CX3CR1, TRAV4, CNN2P9, CD96, ITGAD, CCDC146, IGLV3-9, CCR8, S1PR5, CCR9, RPL9P33, H2BC17, RXRA, SYTL3, F5, ISY1-RAB43, NIBAN1, TNFRSF14, CD101, ATP2A3,
MEGF6, TLR6, AGAP7P, DDX10P1, TRAV30, COLQ, TRAV8-1, TRIM60P18, WNT16, TMEM204, PREX1, CCDC88B, CARNS1, XCR1, CFAP58, MTND3P9, FFAR3, EPB42, UPK3A, CYTIP, ZNF75D, DHRS13, TRAJ6, CXCR2, EFCAB8,
TRBV10-3, CCR7, GOLGA8K, CXCL5, AXIN1, IGHEP2, FCF1P2, RPSAP22, MTND4P14, CMKLR1, IGKV5-2, LTB4R2, TRDV3, CARMIL2, NT5DC4, ZNF787, TDRD9, ENKUR, PPP1R3D, P2RY12, RPS6KA4, TXNIP, RXFP2, CRYBA1, CDH26,
PSMA8, TNFRSF17, TRBV6-2, CICP4, FFAR2, CRYBG2, STAT5A, IGKC, UBE2FP3, CD300E, KCNH3, PROX2, HBQ1, TRAV36DV7, RIN3, GFI1, HCK, CYP4F3, IGKV1-37, FRAT2, GPR146, AIM2, NHLRC4, JAML, TRAV25,
H4C4, FAM43A, IGKV1-27, UNC93B1, TRBV18, FAM229A, CLDN20, FBXL14, ATP10A, YOD1, SLFN12, IGKV1-8, GPR52, NCF1B, BORCS8-MEF2B, AQP3, BTNL8, MMP9, TRBV4-2, MS4A4E, SLC2A3P4, H3C10, H2AC8, CHST11, TRDV2,
ZBTB12BP, LCN2, HPS6, VPREB3, TRIM25, IL27RA, TRAV12-2, TRGV5, TRAV20, ZNF185, HMGB3P32, CATSPER1, CFD, SIGLEC6, ZNRF2, TUBB1, CYP4F10P, SVIL2P, ITGB7, MTCYBP23, FES, SEMA4A, HCLS1, IRAG1, SLC9A8,
HPCAL4, S100Z, TAS2R6P, DHRS12, SCML4, CHST15, PDK3, VSIR, ASB7, NLRP7, LGALS9C, DDX60, FCGR1CP, TMEM102, TRAV13-2, TESC, CAVIN2, EVI2B, RAB35, GDPD3, ELOCP19, ERMN, MYBL1, ARPC4-TTLL3, RPS23P10,
ALAS2, WAS, GPR160, RCBTB2, DTHD1, LTB4R, TRIM10, MME, TCN1, MS4A3, TBC1D10C, DEFA1B, LMTK1, DPRXP4, TRBJ2-7, SUMO2P19, TRAJ20, GAB3, IGHV3-30, SLC26A1, IGKV2D-26, PF4V1, ZFP69, ZNF782, SRGN,
BCL3, CMTM5, GUCA1B, RAB19, FCGR3A, GPR25, GGT1, KCNK13, CD33, IL36A, P2RX1, IL24, SOD1P3, TMEM154, CDCA4P4, OSM, PELI1, IGKV6-21, PIK3R5, IGKV2D-29, LY6G6F, TRBJ1-1, LEF1, ISG20, ZBTB32,
SNN, TSSK4, TNFRSF10C, LCN10, IGLV1-44, SLC16A6, GZMA, ARHGAP9, BTNL10P, NAPSB, PLCB2, PGAM1P11, IL1RN, GOLGA8H, SAXO4, SPTA1, TRBV10-2, TRBV6-3, GPR65, METRNL, IGHV3-21, JAZF1, BLNK, GARIN1A, MXD1,
CHKB-CPT1B, SLC16A11, MEFV, FCGR2C, H1-12P, ARHGEF18, IGKV3-20, REM2, ADORA3, FNDC9, TRAJ32, LIMD2, CD1E, FAM106DP, KCNA3, ST6GALNAC2, OR52I1, IGKJ1, SLC31A2, KLHL14, ESR1, LFNG, TNRC18P1, NME8, BTBD6P1,
ABCB4, ELL, LCP1, CCR2, DSTNP1, GLIPR2, MIA, RPS18P1, STIMATE-MUSTN1, CR1, SIT1, FERMT3, CICP14, ARMC12, NONOP2, CD19, IGKV6D-21, IGKV1D-39, CPVL, TRGV5P, ALPL, ITPRIP, IGHV3-53, LGALS9B, CYP4F35P,
TRAJ5, MBOAT4, DNM1P47, FCF1P1, FMNL1, CEBPD, TCF7, IFIH1, TBKBP1, TRBV15, NRBF2P5, CTAGE7P, PNOC, KLRC1, CHRNG, GOLGA5P1, ACRBP, CAMK4, PTGS2, CRYZP1, STX11, CD1D, WIPF1, TLR9, IGHV3-11,
TLR2, ZNF267, ARHGEF3, BTN3A1, ZBTB6, TRBV5-1, ABHD17A, HHEX, IL16, GPR162, MTND5P32, GPR174, MTCO3P11, RNASE2, TRAV17, CD80, MATN1, ZNF805, CRIP1, TRGV9, BCL6, MC1R, DTX2P1, PPP1R18, IGLJ3,
INSYN2B, TAS2R62P, BCL11B, PLEKHF1, TRADD, CASP1, TEX22, CA15P2, IGLC6, RXFP4, OR1X1P, LYG1, CIMAP1B, HK3, TRBV6-5, MYO7B, EPB41, CASP1P2, TREML1, SPATA20P1, HMOX1, HNRNPA3P2, GRAPL, IGKV1-33, CBX3P2,
TFEC, DCDC2B, MARCHF8, TRAV27, ASS1P1, CD300LB, PPM1M, E2F6P4, CCR1, HSPE1P18, LPCAT1, TRBV7-3, CFP, IGKJ5, CTHRC1P1, CD300C, KLRB1, TTC12, IGHV3-33, RASA3, SLC46A2, CCDC88C, RTEL1P1, CLEC4E, PARVG,
ZNF296, ITGB3, FPR2, TRAJ14, ACSM1, TRAJ33, IGKV1D-13, LGALS2, PIK3AP1, PTTG1P1, IRAG2, ZNF653, FNTAP2, OR52L2P, IGKV2D-30, IKBKG, CDRT15P1, CSF3R, PRF1, TRBV5-8, TRAV8-3, RBP7, DNAH1, TRAV3, GLYATL1B,
TLR4, SH2D1A, TLR10, TRBV10-1, NLRP3, ITM2BP1, CD5, CLEC4C, PARP10, MTND4LP13, PTPRJ, CACNA1I, SOD1P1, MYBPH, CYP1B1, LIM2, PLXNC1, TRAV24, VN1R42P, AIFM3, FCRLA, DENND1C, KCNE3, CACNG6, HCG4P11,
ZNF467, RPL32P1, GPR141, HSPA1L, H1-6, RAB24, SPSB2, IGKV7-3, ELMO3, UBE2Q2P9, XCL2, FGD3, SETP17, TRPV2, TRBV25-1, LIPM, WDR81, FCMR, KRT8P46, CYP2D8P, KLF2, CSNK1G2P1, AOC3, SUSD1, TRGJP2,
IGKJ3, RBBP8P1, DGAT2, MARCKSL1P1, CTDP1, TRAJ7, PPCDC, FRAT1, CD180, H2BC4, TRGV7, SH2D3C, HLA-A, NCR1, MAP3K3, HLA-DOB, KLHL11, IL6R, IGHV1-2, KLRF1, SLC2A3P2, CYP2D6, NUDT4B, ITGAL, ALX3,
RBM17P1, PGLYRP1, SSTR3, TRBJ1-2, IGHV1-58, STK40, CALHM2, CA15P1, TMEM191A, TLN1, CCDC78, KLHL17, TRBV6-4, ARRDC2, TRBV30, IGHV4-34, RSAD2, RUFY4, SH3TC1, TRAV2, HSFX1, ACTG1P3, ZBTB34, KIR2DL2, KRT1,
IL4R, PEBP1P3, PSMD10P1, MTCO3P43, IGHV3-7, SIRPA, ZNF865, CMTM2, ZBP1, OR5K2, KCNH7, MTND4P15, FAS, FCN1, ALOX12, IGHV4-61, MMP25, AANAT, LY75-CD302, EPHB6, HCAR2, HSPA7, TYRO3P, RUNX3, SIGLEC1,
CLEC7A, TRAJ23, CELA1, TMPPE, DLEU7, CYP27A1, TCL1A, FTOP1, IGHV5-51, TRAJ39, IGLV1-47, BORCS6, ZNF646, ZNF79, BTG1P1, TMEM150B, TRAJ31, CPNE5, OR1X5P, OSBPL5, CCDC22, MED6P1, ANKRD18EP, MGAM, RGS19,
TRIM49D1, DNAJC19P5, PTP4A2P2, SLAMF8, YBX2P1, GPR132, BST1, DEFA4, OR2C3, DHX34, MMP23B, STAC3, NTSR1, TRBV24-1, IL10RA, CD274, TRBV5-5, VNN1, GPSM3, ASGR2, HMGB3P4, DDX11L10, PWWP2B, IGLC3, CD1B,
CFAP161, SLC27A3, PARP8, IGKV1D-16, STK38, PBX2, LCP2, TRANK1, TAPBPL, IGKV4-1, PTPRCAP, PLBD1, TRIM51EP, IGHE, IGLV7-43, ARL11, RIGI, IGLV1-62, BTN2A2, CD226, ABHD16B, MS4A1, IGKV3D-20, TAS2R40, GBP2,
ZNF415P1, FYB1, TRAJ28, VILL, LST1, NCF4, FCGR1BP, FAM53B, TAS2R60, MARCHF1, PILRA, MFAP3L, PDSS1P1, TRAV10, CD2, DAPP1, ADGRE1, RPL23AP64, IFIT2, BTLA, IGHV6-1, IGLV3-10, CFAP45, LRRC25, TRBV16,
CAPN3, IGLV1-41, CATSPERH, ALOX5AP, OTUD1, FCGR2A, TRGV10, SWT1, CTSH, IL1B, GRIN3A, EMILIN2, CHI3L2, RPL30P2, OR13A1, OR52K2, ENDOU, PPIAP9, PLCG2, MTND3P12, RPS12P20, GIMAP3P, TRBJ1-4, KIR2DL3, TOMM20P2,
HIRA, SLC2A9, A3GALT2, SEMG1, CCDC134, LILRA2, PSMD8P1, OXNAD1, RNASE6, DOCK8, PRKCB, ZNF182, FASLG, RASGRP1, HLA-DMB, UNC5CL, HTATSF1P2, H2BC7, OLIG2, CBLIF, IGLV2-5, IGKV1-5, GGTA1P, C1orf74, KIR3DL1,
OLIG1, IGKJ4, MSRB1, ATP5MC2P3, S1PR1, FOXO4, IGHM, TRAV23DV6, IMPDH1P10, PPAN-P2RY11, GATA1, CLEC4D, HBG1, USP35, GIMAP6, APBB1IP, PIM1, MTCYBP11, DLX4, SMPD2, CDK3, CD1C, SETP20, AVPR2, CD48,
SPINK8, LTA, ITGB2, LY96, ANPEP, CCDC154, CMTM1, TRAV26-2, VSTM1, TRAJ40, DNAH8, TCIRG1, CD40LG, MAP3K8, LAIR2, CDC14A, IGHV4-28, DDX11L16, FCER1G, FTH1P22, SCML2P2, CD53, FRG1KP, TRBV7-2, SLC22A4,
TRAV39, TRGV6, KLRC4, INTS6L, DMTN, KLRK1, TSNARE1, CIDEB, RAD23BP1, TRBV11-1, ABCC2, FMO7P, NCF1C, CICP19, KLF13, CXCR3, KIR2DS4, TCP11L2, SPTBN5, VAMP1, PI3, OR10AH1P, SH3BP1, ITGA2B, KRT73,
NAP1L4P1, ZSCAN16, SMG1P2, SBNO2, SERPINB8, SPON2, TRBV7-7, MAL, MCL1, TIFA, MYBPC3, IGHVIII-2-1, IGLV3-13, OR52K3P, TBC1D3P5, LDHAP2, ADAM8, MPZL2, BTBD18, PM20D1, CLEC9A, NCKAP1L, IGHV3-43, RASSF5, SH3BP5L,
FDPSP3, IGLC1, IGHV5-78, ZBTB7B, UNC119, PADI4, AOC2, TRAV34, TESK2, H2BC20P, SEMA4D, RESF1, GPR152, OVGP1, FCER1A, LILRA3, IGHV3-15, SIRPD, CDH23, GVINP1, RGS18, KLRA1P, LPAR5, FAM157A, SIGLEC17P,
IGLV3-12, MTND4P22, CHI3L1, TMEM71, FLT1P1, UBQLNL, C3orf86P, DEF6, CIB3, TRAV38-2DV8, MOB3C, HBA1, NRADDP, SLC36A1, GP9, TLDC2, TIGD3, NFIL3, IGHA1, DOK2, MRPS18AP1, ZNF41, SPOCK2, LILRA5, GNLY,
RCBTB2P1, PPP1R16B, IGHV1-69-2, SLC5A9, TIPE2, STMN1P1, GPAT3, TRBV29-1, EBLN2, SCGB1C2, MPEG1, LILRA4, RIMBP3B, LMNB1, GPR171, RAB43, CTSZ, IGHV1-45, NUTM2G, DCAF15, CD3D, TRAC, SELL, GPR33, HVCN1,
RASSF3, WNT10B, NUTM2E, TRAV5, TRPM2, VIPR1, MPZ, IKZF1, TRDJ4, CBX7, CARD11, IGKV2D-24, RELB, OR6N1, PAX5, JAKMIP1, IGLJ2, IL9R, OR7E128P, AGER, IGLV2-11, PI16, MS4A7, GPA33, TAS2R20,
BTN3A3, PAOX, CD86, TRAJ36, OGFR, IL2RB, RIPK3, LRRC37A15P, GPR84, RPL23AP1, EEPD1, NRROS, SLAMF6, FBP1, GUCY2D, SLC46A3, PRSS41, IL4, TC2N, TTC9, ATG16L2, ADAP1, MFNG, AHSP, SELPLG,
S100A4, BCL2A1, IGHGP, SASH3, LAPTM5, STAB1, ANKRD61, FUT7, RAB11FIP1P1, CLCF1, AQP10, BIN2, DDX39BP2, BCL2L11, H2AB3, CYP2T1P, CTSS, GIPC3, IFNK, CR1L, PRPS1P2, IGKV1D-43, CD247, IGHV1OR15-1, MTCO2P5,
KRR1P1, RPS15AP27, DNASE1L2, FOXP3, ABCD2, TRIM49D2, SMAP2, PDE6H, IGHV3OR16-9, GABRR2, IGHV2-5, STAP1, KRT18P31, IGKV3-15, CORO1A, LYZ, IGKV1-6, IGHV3-72, TGM1, NPAP1P4, TMEM170B, HGD, QPCT, HORMAD1, YBX1P4,
IGHG2, GMIP, SLPI, CDC42P4, PRDM1, PCED1B, EEF1DP7, CRIP3, PBX4, ATG9B, TRBV7-6, ZNF324B, CHRNA10, PCDH12, CYBB, IGHG4, LIMK2, EPHB1, SORL1, SLAMF1, RBM38, SAMD3, IGHV1-18, E2F3P1, PIK3IP1,
ZXDC, TNFSF10, ITGAX, PADI2, SLC7A7, CNBD1, TRBV21-1, TLCD4-RWDD3, BMF, SLC25A37, IL23A, LONRF3, TRDV1, IKBKE, H2BC9, CSNK1A1L, NLRC5, CXCR5, GIMAP1, WNT1, NADK, NAT8B, EPSTI1, STIMATE, HTR5BP,
TRAJ18, EFHD2, APOBEC3A, NMUR1, STX16-NPEPL1, PIWIL4, GIMAP1-GIMAP5, GPR20, HEATR9, ACTL10, FGR, TRIM17, TRAJ27, MAGOH2P, TMC8, SPRY3, SULF2, RGS17P1, PTX4, DRC2, PLEK, KRT72, SAMHD1, TSSK3, PRAMENP,
TNFRSF8, IGKJ2, GZMH, RELT, IGLJ1, TRGC2, KCTD9P1, FCHO1, GLI1, ERP27, TREML2, NDOR1, KCNC3, TRBV7-5, ANXA2R, ST6GAL1, STK26, BNIP3P26, ACP5, SUN2, ZDHHC18, TREML3P, RPS12P24, DCST2, GCNT7,
WDR86, SAMSN1, MEGF9, TCAF2P1, KBTBD8, CD1A, MGAM2, HSF5, CUZD1, DRICH1, KY, ZKSCAN4, ARHGAP25, CDC42SE1, CD14, RPS20P31, SEC13P1, NCF1, SPX, CYP4F22, LY6G6E, TRAV8-2, MMP8, OSBPL11, CCR12P,
SNX20, ISL2, PDZK1IP1, EHD1, PCP2, TRBV27, NHSL2, RIMBP3, ABHD3, SP140, OR8R1P, IGLV7-46, ASLP1, IGHV2-26, TEX21P, PTPRC, EGF, MTND3P23, B3GALT4, GZMM, KAT2B, OR10G2, LILRA1, EIF4E3, SLC16A13,
ATP6V1E2, ALOX15, SLC5A10, BMP6, IGHV1-3, NINJ2, TMEM81, VSIG2, AHNAK, RAB20, KDM8, BCAS2P2, DDX18P1, CTLA4, CYP4F12, ENGASE, SLC45A4, IGLV2-14, SLCO4C1, IGKV1-16, SDHDP6, TRAJ2, NCF2, PTPN22, TRGVA,
LILRB2, TAGAP, PSTPIP1, DEFA3, CD7, TNFSF14, TCF3P1, CXCR1, CICP23, PLPP6, POU5F1P3, CBX4, DUS2, PLD4, IGHV2-70, DPEP3, CD79A, OR51R1P, IGHV3-48, RPL26P9, TM6SF1, TRBC1, SH3GL1P3, TAS2R50, IGSF6,
ADRB2, PAGE2B, LY75, CDC42EP2, SELP, PTPRE, RPS16P5, GATA3, MBNL3, ZNF80, CMPK2, TSPO2, OR52B3P, PLAAT4, FMO4, KIR3DL2, TGFB1, CEBPE, TRAV16, BLZF2P, GSTA6P, GIMAP2, TRDC, RNF175, BHLHA15,
LRRC4, GZMB, KRTAP29-1, CYRIA, TRIM21, TRIM64B, CCNJL, MICD, SAP25, FAM209A, MOB2, TAS2R5, TBXAS1, ANO9, SIGLEC16, TAS2R31, RGS14, PHACTR2P1, NUDT4P2, SECTM1, HMGB1P3, BIRC3, WBP1LP1, VNN2, TRBV12-3,
ICAM3, SIGLEC22P, ZNF699, PNMA3, CARD17P, NUTM2B, CYBA, TGFBI, GP1BA, GIMAP5, MYO1F, NEMP2, TRBV11-3, MTND1P11, SAMD9L, HS1BP3, PZP, PHB1P5, VNN3P, ADGRG5, ZNF597, CCDC71, TRAV9-2, DHX58, TRBJ1-3,
CXCR4, SERPINA1, IL1R2, IGLC7, RYKP1, CYCSP40, TNFRSF13B, ITGAM, SOWAHD, GNGT2, SPDYC, HSD17B1P1, MFSD6L, GBGT1, TRBV23-1, TNFSF12-TNFSF13, ZBED10P, MYO1G, KRT18P5, IGKV3D-15, ZNF319, TRBV4-3, RPL23AP42, CEBPB, VAV1,
ABHD17AP5, FGD2, TRAV13-1, IGLV5-37, CYB561D1, TNFSF12, RNF32, RASGEF1A, HLA-F, BPIFA4P, IGBP1P1, AKR1C7P, TUBA8, FCRL6, CYP4F29P, CLEC6A, PTTG2, CARD16, IGLV2-8, RASGRP4, SDR42E1P5, PPBP, TLR8, OASL, BPI,
PTK2B, IGLV3-27, MTMR8, NUDT18, ZNF316, TRAPPC10, ABHD5, SKAP1, IGKV1-9, DYSF, ACP3, BMX, HNRNPA1P70, SYK, GOLGA7B, ADPRH, ADGRE3, PGGHG, MYLIP, RRN3P2, TEPSIN, ADGRF3, ATP5PDP4, RPL7AP64, KRT2,
HCG4P7, BBC3, KLF16, RASSF2, PPP1R2P1, IGHJ6, TRBV28, HEXIM2, RAB11FIP1, CES1, CHST2, TRAV1-1, FGFBP2, HMGN1P8, AKNA, SIGLEC18P, TMCC3, ARMC7, GRK6P1, SNX29P1, S100A9, OR2A1, CCDC61, TFAP2E, CD160,
BET1P1, TSPAN2, ARRDC5, FAM209B, TUBB8P1, MEF2B, ANKRD34B, IGLV10-54, KRT23, ATOSB, MTATP6P24, ST6GALNAC4P1, OR2W3, MCTP2, TRGJP1, CYTH1, KDM6B, NFAM1, AMIGO1, NEFLP1, TNFRSF1B, MICAL2, GPR34, GLULP5, LIPN,
TRBJ1-6, PABPN1L, PRELID3BP4, TRAJ29, TRBV14, LIME1, TLR7, TRBV4-1, NDUFA3P1, ARAP2, KCNQ1, SMTNL1, ZNF438, P2RY10, IGLVI-70, MYCL, FLI1, RORC, DNASE1L1, TRAV22, PLCH2, PZP2P, FURIN, XPO6, TRGV3,
RETN, CRTAM, FGL2, CD8A, KLRC2, TNFAIP2, HNRNPA3P15, MTCO2P11, IGKV2-24, PROC, GRK2, H2BC11, FNDC11, KCNN4, FCGR3B, KIAA0040, ST14, FLVCR2, STXBP2, PVRIG, TRIM34, KIR2DS2, SOCS5P4, H2AC6, DMRTC2,
CAPNS2, TAS2R14, HCAR3, FAM32BP, CEACAM4, NRGN, GNMT, IGKV1-12, BNIP3P25, IPMK, KIR2DL4, IKZF2, TGFA, IGKV3-7, LYN, TYMP, LYPD2, ZNF862, TMSB4XP6, ASCL2, BLK, TRBV6-7, UBA7, IGHV1-17, TRAJ22,
IGLC5, RAB27B, SPOPL, LHX4, ZDHHC4P1, FAM185BP, NFE2, SETP9, NBEAL2, TNFSF8, SLC1A7, NLRP9P1, ZDHHC19, P2RX5, KLHL22, CD6, MARK2P8, RPS6KA1, SUCNR1, CASP5, PARP12, HAPLN3, IGLC2, AGRP, F8A3,
SEPTIN1, RPL39P26, KLRC3, STEAP4, MROH6, KRT18P4, LPAR2, UBASH3A, TENT5C, FAM231D, SUMO1P1, ZGPAT, HGF, PROCA1, PROK2, TRAJ3, UBALD2, TRBJ1-5, TRGV4, XCL1, TNFRSF4, TRAJ17, TRAJ21, GPR55, CST7,
DGKQ, TRBC2, PHOSPHO1, JAK2, THBD, HBB, TNNI2, TRAV8-6, SLC12A1, TAS2R41, OR10AD1, GPR79P, TRAJ1, CD177, NLRP6, THEMIS2, IGLV1-36, CCR5, DDX11L2, PRKCD, IGHV3-13, IGHV3-20, SLC16A5, OR52P2P, RGS2,
TLR5, FBXL9P, ACSL1, ZNF217, TMC6, TRERF1, RNF166, KDM1B, OR6K3, H2BC18, TRAJ25, AK4P4, MTND4LP14, CD72, NT5C1B, KLHDC7B, RASGRP2, OPRL1, S100P, GRK6, ARID5A, TMEM121B, CABP5, TCL1B, CD3E,
TRAV8-4, MTCO2P33, TMCO4, AOAH, OR56B1, FAAHP1, OAS2, TRAJ19, HEMGN, MCCD1P2, KLF17P1, KIR2DL1, NR3C2, ST3GAL4, ETV7, PTPN6
